Organism: Schizosaccharomyces pombe
Source: PomBase single-locus phenotype annotations

Genes whose perturbation gives this phenotype (1):
- hem12 (uroporphyrinogen decarboxylase Hem12): hem12delta (deletion, cell growth assay) PMID:28377506

Phenotype: normal growth on sampangine
A phenotype in which vegetative cell population growth is normal (i.e. indistinguishable from wild type) in a medium containing sampangine.
Identifier: FYPO:0007188
Synonyms: normal cell population growth in presence of sampangine; normal cell population growth on sampangine; normal vegetative cell population growth on sampangine
Parent terms: is a normal vegetative cell population growth
